# 3,4-dihydroxy-2-butanone-4-phosphate synthase activity

Organism: Candida tropicalis MYA-3404
Source: Gene Ontology annotations
Aspect: molecular function
Evidence codes: IEA electronic annotation

Catalysis of the reaction: D-ribulose 5-phosphate = (2S)-2-hydroxy-3-oxobutyl phosphate + formate + H+.

Genes annotated directly (1):
- RIB3 (3,4-dihydroxy-2-butanone-4-phosphate synthase): enables, IEA

Identifier: GO:0008686
Parent terms: is a carbon-carbon lyase activity
